Fetal Development-L1-Bronchiolar And Alveolar Epithelial Cells
Homo sapiens, Enrichr library Azimuth 2023

Set type: marker genes of a cell type
Resource: https://azimuth.hubmapconsortium.org/

Genes (9):
- FGFR2 (fibroblast growth factor receptor 2)
- ETV5 (ETS variant transcription factor 5)
- MECOM (MDS1 and EVI1 complex locus)
- SFTPC (surfactant protein C)
- SFTPB (surfactant protein B)
- WIF1 (Wnt inhibitory factor 1)
- ROS1 (ROS proto-oncogene 1, receptor tyrosine kinase)
- SFTA3 (surfactant associated 3)
- CPM (carboxypeptidase M)
